ABTB2 (Homo sapiens): relations recorded in curated interaction databases

ABTB2 interacts with ABHD18 (BioGRID) [PMID 33961781]; ABTB3 (BioGRID) [PMID 33961781]; ACTA1 (BioGRID) [PMID 33961781]; ADNP (BioGRID) [PMID 33961781]; AK1 (BioGRID) [PMID 33961781]; ANK3 (BioGRID) [PMID 33961781]; ATG2B (BioGRID) [PMID 33961781]; ATP2A1 (BioGRID) [PMID 33961781]; BIRC6 (BioGRID) [PMID 33961781]; BNIP3 (BioGRID) [PMID 33961781]; C2CD2L (BioGRID) [PMID 33961781]; CAMK4 (IntAct/BioGRID) [PMID 32707033]; CCDC88A (BioGRID) [PMID 33961781]; CCNT1 (BioGRID) [PMID 33961781]; CEP97 (BioGRID) [PMID 30404837, 33961781]; CKM (BioGRID) [PMID 33961781]; CLUAP1 (BioGRID) [PMID 33961781]; COPS5 (IntAct/BioGRID) [PMID 21145461]; CUL3 (BioGRID/HPRD) [PMID 18429817, 18459963, 36936774]; DES (BioGRID) [PMID 33961781]; DNAJC19 (BioGRID) [PMID 33961781]; DNTT (BioGRID/HPRD) [PMID 18429817]; DUSP26 (BioGRID) [PMID 27432908, 28675297]; DYNLT2B (IntAct/BioGRID) [PMID 28514442, 33961781]; EEF1A1 (BioGRID/HPRD) [PMID 18459963].
ABTB2 interacts with ERBIN (BioGRID) [PMID 33961781]; FBP2 (BioGRID) [PMID 33961781]; FNDC3A (BioGRID) [PMID 33961781]; HELZ (BioGRID) [PMID 33961781]; HNRNPH1 (BioGRID) [PMID 26760575]; HOOK1 (BioGRID) [PMID 33961781]; HRG (BioGRID) [PMID 33961781]; HS1BP3 (IntAct/BioGRID) [PMID 28514442, 33961781]; HSPD1 (BioGRID) [PMID 33961781]; IFT172 (BioGRID) [PMID 33961781]; IFT20 (BioGRID) [PMID 33961781]; IFT46 (BioGRID) [PMID 33961781]; IFT52 (BioGRID) [PMID 33961781]; IFT56 (BioGRID) [PMID 33961781]; IFT57 (BioGRID) [PMID 33961781]; IFT70B (BioGRID) [PMID 33961781]; IFT74 (BioGRID) [PMID 33961781]; IFT80 (BioGRID) [PMID 33961781]; IFT81 (BioGRID) [PMID 33961781]; IFT88 (BioGRID) [PMID 33961781]; INA (BioGRID) [PMID 33961781]; INTS6 (BioGRID) [PMID 33961781]; IQGAP2 (BioGRID) [PMID 33961781]; ITPRID2 (BioGRID) [PMID 33961781]; KIAA1671 (BioGRID) [PMID 33961781].
ABTB2 interacts with KIF14 (BioGRID) [PMID 31586073]; KIRREL1 (BioGRID) [PMID 33961781]; MICU2 (BioGRID) [PMID 33961781]; MPZL1 (BioGRID) [PMID 33961781]; MTO1 (BioGRID) [PMID 33961781]; MYH1 (BioGRID) [PMID 33961781]; MYH2 (BioGRID) [PMID 33961781]; MYH3 (BioGRID) [PMID 33961781]; MYH4 (BioGRID) [PMID 33961781]; MYH6 (BioGRID) [PMID 33961781]; MYH8 (BioGRID) [PMID 33961781]; MYL11 (BioGRID) [PMID 33961781]; MYO9A (BioGRID) [PMID 33961781]; NEB (BioGRID) [PMID 33961781]; NLRP3 (BioGRID) [PMID 36936774]; NME4 (BioGRID) [PMID 33961781]; NOTCH1 (BioGRID) [PMID 33961781]; PGK2 (BioGRID) [PMID 33961781]; PKP4 (BioGRID) [PMID 33961781]; PLEKHA5 (BioGRID) [PMID 33961781]; PTPMT1 (BioGRID) [PMID 33961781]; PYGM (BioGRID) [PMID 33961781]; RBX1 (BioGRID/HPRD) [PMID 18429817]; RICTOR (BioGRID) [PMID 33961781]; RIPK1 (BioGRID) [PMID 33961781].
ABTB2 interacts with SAV1 (BioGRID) [PMID 33961781]; SENP1 (BioGRID) [PMID 33961781]; SETD2 (BioGRID) [PMID 33961781]; SFN (IntAct) [PMID 36931259]; SMG7 (BioGRID) [PMID 33961781]; SMTN (BioGRID) [PMID 33961781]; SNX27 (BioGRID) [PMID 34315543]; TIAM1 (BioGRID) [PMID 33961781]; TOP3B (BioGRID) [PMID 35748872]; TPM2 (BioGRID) [PMID 33961781]; TRAF3IP1 (BioGRID) [PMID 33961781]; TRIM24 (BioGRID) [PMID 33961781]; TRIM25 (BioGRID) [PMID 29117863]; TTN (BioGRID) [PMID 33961781]; USP30 (BioGRID) [PMID 33961781]; USP54 (BioGRID) [PMID 33961781]; UTP6 (BioGRID) [PMID 33961781]; VIRMA (BioGRID) [PMID 29507755]; XPO1 (BioGRID) [PMID 26673895]; YWHAE (IntAct) [PMID 36931259]; ZBTB34 (BioGRID) [PMID 33961781]; ZNF106 (BioGRID) [PMID 33961781]; ZNF281 (BioGRID) [PMID 33961781]; ZNF318 (BioGRID) [PMID 33961781]; ZNF609 (BioGRID) [PMID 33961781].